Gene set: Non-Ischemic Cardiomyopathy
Species: Homo sapiens
Database: Harmonizome dataset DisGeNET Gene-Disease Associations
Link: https://www.disgenet.org/browser/0/1/0/C0877438
Set type: disease
Association: gene-disease associations curated from genetic association studies
Measurement: genetic association by data aggregation from genome-wide association and other genetic association studies

Genes (12):
C3AR1, NOS3, SLC6A8, CRP, ZBP1, DMD, SCD, CALCR, CALR, MMP3, HIF1A, PTH
